Disease: Familial Cirrhosis with Deposition of Abnormal Glycogen
Species: Rattus norvegicus
Database: Rat Genome Database disease ontology annotations
Identifier: DOID:9007811
Parent terms: is a glycogen storage disease IV
Evidence codes: ISO sequence orthology

Genes annotated directly (2):
- Gaa (alpha glucosidase): ISO from ClinVar PMID:11071489
- Gbe1 (1,4-alpha-glucan branching enzyme 1): ISO from ClinVar PMID:16528737
